microRNA set: ZNF365
Species: Homo sapiens
Database: miEAA, miRTarBase mature

microRNAs (3):
hsa-miR-193b-3p, hsa-miR-223-3p, hsa-miR-7-5p
